Noonan syndrome 4
Rattus norvegicus, Rat Genome Database disease ontology annotations

A Noonan syndrome that has material basis in heterozygous mutation in the SOS1 gene on chromosome 2p22.

Identifier: DOID:0060582
Synonyms: NS4
Parent terms: is a autosomal dominant disease; is a Noonan syndrome
Evidence codes: ISO sequence orthology; ISS sequence or structural similarity

Genes annotated directly (1):
- Sos1 (SOS Ras/Rac guanine nucleotide exchange factor 1): ISO from CTD; ISO from OMIM; ISO from ClinVar PMID:10675333; 5 more
